Organism: Homo sapiens
Source: Enrichr library DSigDB
Set type: genes related to a drug: targets, kinase assay hits, perturbation signatures and literature links
Resource: http://tanlab.ucdenver.edu/DSigDB/DSigDBv1.0/

Genes (45):
PPARG, CCN2, BTF3P11, GFAP, CD4, TPSD1, CASP3, AHR, NFE2L2, CXXC1, AQP4, CSPG4, COL2A1, HBA1, TP53, CMA1, S100A1, VIM, FN1, FGF13, CYP19A1, SLC25A20, MMP9, VEGFA, NGF,
IGFBP1, MPO, NR1H4, PTPRC, KIT, TLR4, IL4, TDP1, CEACAM1, MMP13, ENO1, IL6, TNF, PCNA, SOX9, BCL2, AR, MMP3, CD34, INS

Set: Toluidine Blue O BOSS
